Gene list: H3K79me2_keratinocyte_hg19_1 (part 2 of 2)
Species: Homo sapiens
Database: Harmonizome dataset ENCODE Histone Modification Site Profiles
Set type: histone modification site profile
Association: gene-histone modification site profile associations by modification of histone near gene in cell line
Measurement: histone DNA-binding by ChIP-seq

Genes, continued:
MSANTD3-TMEFF1, MSH3, MSI2, MSL3, MSL3B, MSRA, MSRB2, MSTO1, MSTO2P, MSX2, MT1E, MT1X, MT2A, MTA3, MTCP1, MTERF2, MTFMT, MTHFD2L, MTHFS, MTHFSD, MTIF2, MTMR1, MTMR11, MTMR14, MTOR,
MTRES1, MTRF1, MTRNR2L3, MTRNR2L8, MTURN, MTX1, MTX3, MUM1, MUTYH, MVB12A, MX2, MYBL2, MYC, MYCL, MYG1, MYL12B, MYL6, MYL6B, MYORG, MYPOP, MZB1, MZF1, MZT2A, N4BP2, NAA38,
NAA80, NAB2, NABP2, NAGA, NAGLU, NAGPA, NARF, NAT9, NAXE, NBPF15, NBPF3, NBR1, NBR2, NCAPD3, NDOR1, NDRG3, NDST2, NDUFA1, NDUFA3, NDUFA6, NDUFA7, NDUFAF1, NDUFAF5, NDUFAF8, NDUFB4,
NDUFB5, NDUFB8, NDUFS7, NDUFS8, NDUFV1, NEIL2, NEK11, NEK2, NEK3, NEK4, NEK8, NELFB, NEMP1, NEMP2, NEU1, NEURL4, NFKBIA, NFKBIB, NFKBIZ, NGDN, NGLY1, NHERF2, NHLRC1, NICN1, NINJ1,
NIPA1, NIPAL3, NIPSNAP1, NIPSNAP2, NIPSNAP3A, NIT1, NKAP, NKAPP1, NKIRAS1, NKTR, NLE1, NLRP1, NME4, NME6, NMI, NMNAT1, NMRAL1, NMRAL2P, NNT, NOC4L, NOG, NOL12, NOL3, NOL8, NOMO1,
NOMO2, NOP10, NOP56, NOP9, NOSIP, NOX5, NOXA1, NPC2, NPDC1, NPEPPS, NPHP3, NPHP3-ACAD11, NPHP3-AS1, NPHP4, NR1H2, NR1H3, NR2C2AP, NRBP2, NRN1, NSL1, NSMCE2, NSMCE3, NSMCE4A, NSMF, NSUN5,
NSUN6, NT5C, NT5C3B, NTHL1, NTPCR, NTSR1, NUB1, NUBPL, NUCB1, NUCB2, NUDT12, NUDT14, NUDT15, NUDT16, NUDT16L1, NUDT18, NUDT2, NUDT21, NUDT22, NUDT6, NUF2, NUFIP1, NUMBL, NUP188, NUP43,
NUP88, NUPR1, NXPE3, OAF, OAS1, OAZ3, ODAD3, ODF2, ODR4, OGFOD1, OGFOD2, OGG1, OLMALINC, OMA1, OPA3, OPRL1, OR10V1, ORAI3, ORC1, OS9, OSBPL1A, OSCP1, OSGEP, OSGEPL1, OSMR,
OTUB1, OVCA2, OVOL1, OVOL2, OXNAD1, OXR1, OXSM, P2RY2, P3H1, P4HB, PAAF1, PABPC1L, PABPN1, PAF1, PAFAH1B3, PAFAH2, PAICS, PAN2, PAPPA, PAQR4, PAQR8, PARD6A, PARG, PARP2, PARP6,
PARP9, PARPBP, PARS2, PASK, PATZ1, PAXX, PBX2, PCBD2, PCBP1, PCBP4, PCCB, PCDHGC5, PCGF1, PCGF5, PCGF6, PCIF1, PCK2, PCLAF, PCOTH, PCSK5, PCSK7, PCYOX1L, PCYT2, PDCD2L, PDCD5,
PDCL3, PDE4DIP, PDHB, PDIK1L, PDPN, PDPR, PDZD7, PELI3, PEMT, PEPD, PER1, PET100, PET117, PEX1, PEX11B, PEX19, PEX3, PEX7, PFAS, PFDN2, PGBD1, PGD, PGLS, PGM2L1, PGM5P2,
PGP, PHB2, PHC1, PHETA1, PHF19, PHF7, PHF8, PHKA1, PHLDA2, PHLDB2, PHLPP2, PHOSPHO2, PHOSPHO2-KLHL23, PHPT1, PHTF1, PIAS3, PICK1, PIF1, PIGB, PIGF, PIGH, PIGM, PIGQ, PIGT, PIGU,
PIGZ, PIH1D1, PIK3C2B, PIK3CB, PIK3IP1, PILRB, PIN1, PINK1, PIP4K2C, PIR, PIR-FIGF, PITPNM1, PITPNM2, PKD1, PKP3, PLAT, PLAU, PLBD2, PLCB4, PLCD1, PLCD4, PLCXD1, PLD2, PLD3, PLEKHG2,
PLEKHH3, PLEKHJ1, PLEKHM1P1, PLEKHM3, PLEKHN1, PLGRKT, PLIN2, PLIN3, PLOD1, PLOD3, PLPBP, PLPP1, PLPP5, PLPP6, PLPPR2, PLS1, PLXDC2, PLXNB3, PMAIP1, PMEL, PMF1, PMF1-BGLAP, PMM1, PMS2CL, PMS2P1,
PMS2P4, PMS2P5, PMVK, PNPLA3, PNPLA6, PNPO, POC1A, PODNL1, POGLUT1, POLD3, POLD4, POLDIP2, POLE2, POLE3, POLE4, POLH, POLI, POLL, POLM, POLQ, POLR1H, POLR2A, POLR2C, POLR2G, POLR2H,
POLR2I, POLR2J, POLR2J3, POLR2J4, POLR2K, POLR3C, POLR3GL, POLR3K, POLRMT, POM121C, POMGNT1, POMT2, POMZP3, PON2, POP4, POP5, POP7, POPDC1, POU2F2, POU5F1P4, PPARA, PPAT, PPCDC, PPCS, PPDPF,
PPIC, PPIE, PPIEL, PPIL2, PPIL3, PPIL6, PPM1J, PPM1L, PPOX, PPP1CA, PPP1R15A, PPP1R26, PPP1R27, PPP1R3B, PPP1R3D, PPP2R3B, PPP2R5B, PPP6R2, PPRC1, PPWD1, PRAF2, PRDX2, PRDX5, PREB, PRELID1,
PRELID2, PRELID3A, PREPL, PRICKLE3, PRICKLE4, PRIM1, PRIM2, PRKAB1, PRKCA, PRKCQ, PRKCSH, PRKRIP1, PRMT3, PRMT6, PRNP, PROB1, PROM2, PRORSD1P, PROSER3, PRPF31, PRPF38A, PRPF6, PRPSAP1, PRPSAP2, PRR14,
PRR19, PRR25, PRR5-ARHGAP8, PRRG2, PRSS12, PRSS8, PRUNE1, PRXL2A, PRXL2B, PSAT1, PSD4, PSEN2, PSENEN, PSIP1, PSMB3, PSMB4, PSMB6, PSMB8, PSMC4, PSME2, PSME3IP1, PSMG3, PTAFR, PTER, PTGES2,
PTGR1, PTGR2, PTGS2, PTK6, PTMS, PTOV1, PTPN18, PTPN6, PTPRU, PTRH1, PUS7L, PWAR5, PXK, PXMP4, PYCR2, PYM1, PYROXD2, QNG1, QPCTL, QTRT1, R3HCC1, R3HDM4, RAB11FIP1, RAB13, RAB1A,
RAB24, RAB27A, RAB27B, RAB29, RAB34, RAB36, RAB3D, RAB40B, RAB40C, RAB4B, RAB4B-EGLN2, RABAC1, RABEP2, RABEPK, RABGGTA, RABL2A, RABL2B, RACK1, RAD51, RAD51AP1, RAD51B, RAD51C, RAD51D, RAD54L, RAD9A,
RALGAPA2, RAMAC, RANGAP1, RANGRF, RAPGEF3, RARG, RASSF4, RASSF6, RASSF9, RAVER2, RBBP4, RBFA, RBIS, RBM15B, RBM22, RBM42, RBM45, RBM47, RBM48, RBM8A, RBMX2, RBSN, RCBTB2, RCC1L, RCE1,
RCN2, RCOR3, RECQL, REEP4, REL, RELB, REPIN1, RETREG2, RETSAT, REX1BD, RFC2, RFC4, RFC5, RFNG, RFT1, RFX1, RFX5, RFXANK, RGS14, RGS19, RGS2, RGS5, RHBDL2, RHNO1, RHOB,
RHPN2, RILPL2, RIMOC1, RIN1, RING1, RINT1, RIOK1, RIOX1, RIT1, RITA1, RMDN1, RMI1, RMI2, RMND5A, RMND5B, RNASE7, RNASEH2A, RNF103-CHMP3, RNF113A, RNF113B, RNF115, RNF122, RNF123, RNF135, RNF138P1,
RNF166, RNF181, RNF214, RNF24, RNF26, RNF31, RNF39, RNF40, RNF41, RNF5P1, RNPC3, RNPEPL1, ROCK1P1, ROGDI, RPA2, RPAIN, RPAP1, RPAP2, RPAP3, RPGR, RPL10, RPL10A, RPL12, RPL15, RPL18,
RPL18A, RPL19, RPL19P12, RPL22L1, RPL23A, RPL23AP53, RPL23AP7, RPL26L1, RPL27, RPL29, RPL3, RPL30, RPL36A, RPL36A-HNRNPH2, RPL39L, RPL41, RPL6, RPL8, RPL9, RPLP1, RPLP2, RPP25L, RPPH1, RPS11, RPS12,
RPS13, RPS16, RPS2, RPS20, RPS23, RPS26, RPS27, RPS27A, RPS27L, RPS28, RPS6, RPS6KA5, RPS8, RPSA2, RPUSD1, RPUSD3, RRAGA, RRAGC, RRAS, RRN3, RRN3P3, RRP12, RRP36, RRP7BP, RRP8,
RSPH3, RSPRY1, RTEL1, RTEL1-TNFRSF6B, RTL6, RTL8A, RTL8B, RTL8C, RTN4R, RTTN, RUSF1, RUVBL2, RXYLT1, S100A16, S100A2, S100A6, S100PBP, S1PR1, S1PR3, SAC3D1, SACK1C, SACK1H, SAMD12, SAMD12-AS1, SAMD9,
SAMHD1, SANBR, SAP30L, SAR1B, SARS2, SASS6, SAT1, SAT2, SAXO2, SAXO6, SAYSD1, SBDS, SBDSP1, SBNO1, SCAI, SCAMP3, SCAND1, SCAND2P, SCAND3, SCAPER, SCARNA11, SCARNA15, SCARNA16, SCARNA17, SCARNA2,
SCARNA4, SCARNA6, SCARNA7, SCARNA9L, SCLY, SCO1, SCO2, SCP2, SCPEP1, SCRN2, SCYL1, SDCCAG8, SDHA, SDHAF1, SDHAF4, SDHAP1, SDHAP2, SDHC, SDHD, SDR42E1, SEC61A2, SEC61B, SECISBP2, SELENON, SELENOW,
SEMA4F, SENP2, SEPHS2, SEPSECS, SEPTIN2, SEPTIN6, SEPTIN7P2, SERAC1, SERF2, SERGEF, SERINC4, SERPINB1, SERPINB13, SERPINE1, SERTAD3, SETD4, SETD6, SETD9, SETDB1, SETDB2, SETMAR, SF3A2, SF3A3, SF3B1, SF3B5,
SFI1, SFN, SFR1, SFXN2, SFXN3, SFXN4, SGF29, SGK3, SGO1, SGSH, SGSM2, SGTA, SH2B1, SH3BGRL3, SH3BP5L, SH3GLB2, SHANK3, SHCBP1, SHFL, SHKBP1, SHLD2, SHMT1, SHMT2, SHPK, SIGMAR1,
SIKE1, SIMC1, SIN3A, SIRT2, SIRT5, SIRT6, SKA1, SLC13A3, SLC16A13, SLC17A5, SLC18B1, SLC1A4, SLC22A4, SLC25A14, SLC25A15, SLC25A16, SLC25A19, SLC25A20, SLC25A21, SLC25A27, SLC25A39, SLC25A4, SLC25A46, SLC25A5, SLC25A5-AS1,
SLC25A53, SLC25A6, SLC26A11, SLC26A2, SLC27A1, SLC27A4, SLC2A3, SLC2A6, SLC2A8, SLC31A1, SLC33A2, SLC35A4, SLC35A5, SLC35B1, SLC35B4, SLC35D2, SLC35D4, SLC35E3, SLC35E4, SLC35G1, SLC35H1, SLC37A2, SLC38A12, SLC38A7, SLC38A9,
SLC39A1, SLC39A6, SLC39A8, SLC3A2, SLC44A2, SLC45A3, SLC46A3, SLC4A11, SLC4A1AP, SLC4A3, SLC52A2, SLC5A6, SLC66A1, SLC67A2, SLC7A8, SLC8B1, SLC9A3-OT1, SLC9A5, SLC9A8, SLF2, SMAGP, SMARCAL1, SMARCD1, SMC2, SMC6,
SMDT1, SMG5, SMG8, SMG9, SMIM11, SMIM15, SMIM26, SMIM29, SMIM8, SMO, SMOC1, SMOX, SMPD2, SNAI2, SNAPC2, SNAPIN, SNF8, SNHG1, SNHG11, SNHG12, SNHG5, SNHG6, SNHG7, SNHG8, SNHG9,
SNORA10, SNORA11B, SNORA13, SNORA16A, SNORA17A, SNORA17B, SNORA19, SNORA23, SNORA24, SNORA26, SNORA27, SNORA28, SNORA2A, SNORA2B, SNORA2C, SNORA33, SNORA36A, SNORA4, SNORA44, SNORA46, SNORA50C, SNORA51, SNORA52, SNORA5B, SNORA5C,
SNORA6, SNORA60, SNORA61, SNORA62, SNORA63, SNORA64, SNORA68, SNORA69, SNORA70, SNORA70D, SNORA70E, SNORA71A, SNORA71C, SNORA71E, SNORA78, SNORA7B, SNORA80B, SNORA81, SNORD100, SNORD101, SNORD102, SNORD104, SNORD105, SNORD105B, SNORD108,
SNORD110, SNORD116-1, SNORD117, SNORD121B, SNORD123, SNORD127, SNORD138, SNORD139, SNORD15B, SNORD1A, SNORD1B, SNORD2, SNORD21, SNORD25, SNORD26, SNORD27, SNORD28, SNORD29, SNORD30, SNORD32A, SNORD33, SNORD34, SNORD35A, SNORD35B, SNORD37,
SNORD38A, SNORD38B, SNORD41, SNORD42B, SNORD43, SNORD45B, SNORD46, SNORD48, SNORD49A, SNORD50A, SNORD50B, SNORD52, SNORD54, SNORD55, SNORD58C, SNORD59B, SNORD64, SNORD65, SNORD69, SNORD72, SNORD73A, SNORD74, SNORD75, SNORD76, SNORD8,
SNORD82, SNORD83A, SNORD83B, SNORD86, SNORD87, SNORD88A, SNORD88C, SNORD9, SNORD91A, SNORD93, SNORD95, SNORD96A, SNORD99, SNRNP25, SNRPD2, SNRPG, SNUPN, SNX1, SNX15, SNX25, SNX29, SNX32, SNX8, SOCS1, SOCS3,
SOD2, SORD, SOX12, SOX9, SP140L, SPACA5, SPACA6, SPAG5, SPAG5-AS1, SPAG7, SPAST, SPATA12, SPATA20, SPATA33, SPATA7, SPC24, SPC25, SPESP1, SPHK1, SPHK2, SPIN2B, SPIN3, SPIN4, SPNS1, SPOUT1,
SPR, SPRED3, SPRYD3, SPRYD4, SPRYD7, SPTLC3, SQSTM1, SRD5A3, SRGAP2, SRGAP2B, SRM, SRP14, SRPRA, SRRD, SRSF9, SSBP4, SSH3, SSNA1, SSR2, SSR4, ST20-AS1, ST20-MTHFS, ST3GAL2, ST3GAL3, ST6GALNAC2,
ST6GALNAC6, STAC, STAG3L2, STAG3L4, STAP2, STARD9, STAU2, STEAP1, STEAP1B, STEAP2, STING1, STK11IP, STMN3, STPG1, STRA13, STRIP2, STX10, STX17, STX4, STX5, STX8, STXBP2, STXBP4, STYK1, STYXL1,
SUGP1, SUMF1, SUOX, SUPT3H, SUZ12P1, SVBP, SWSAP1, SWT1, SYDE1, SYDE2, SYF2, SYNPO, SYNRG, SYT14, SYT8, SYTL1, TACO1, TADA2A, TAF12, TAF5, TAF6, TAF6L, TAF7, TAFAZZIN, TANGO6,
TARS2, TARS3, TAS2R19, TAS2R20, TAS2R4, TAS2R46, TATDN3, TAX1BP3, TBC1D13, TBC1D17, TBC1D25, TBC1D32, TBC1D7, TBCB, TBCC, TBCCD1, TBCE, TBL3, TCEAL3, TCEAL4, TCEAL8, TCEAL9, TCEANC, TCHP, TCIRG1,
TCP11L1, TCTN1, TDRKH, TECPR1, TEDC2, TEFM, TEKT4P2, TEN1, TEN1-CDK3, TEP1, TEPSIN, TERF2IP, TESK1, TEX14, TEX22, TFDP2, TFIP11, TFPI2, TFPT, THADA, THAP10, THAP5, THAP7, THAP7-AS1, THEM4,
THEM6, THG1L, THNSL1, THOC3, THOC5, THOC6, THOP1, THSD1, THYN1, TIGD1, TIGD2, TIGD7, TIMCC, TIMELESS, TIMM10, TIMM23, TIMM29, TIMM8B, TIMMDC1, TIMP1, TIPE1, TIPIN, TIRAP, TJP2, TK1,
TLCD3A, TLE5, TM4SF19, TM4SF19-DYNLT2B, TMA7, TMC7, TMED8, TMED9, TMEM101, TMEM106C, TMEM107, TMEM117, TMEM120B, TMEM126B, TMEM128, TMEM132A, TMEM134, TMEM138, TMEM141, TMEM147, TMEM14A, TMEM158, TMEM160, TMEM161A, TMEM167A,
TMEM177, TMEM179B, TMEM18, TMEM192, TMEM203, TMEM204, TMEM205, TMEM208, TMEM214, TMEM219, TMEM230, TMEM234, TMEM237, TMEM238, TMEM250, TMEM256, TMEM256-PLSCR3, TMEM267, TMEM35B, TMEM38B, TMEM41A, TMEM42, TMEM44, TMEM45A, TMEM50A,
TMEM54, TMEM62, TMEM63A, TMEM67, TMEM72-AS1, TMEM79, TMEM9, TMEM91, TMEM95, TMEM98, TMSB10, TMSB15B, TMSB4X, TMTC2, TMUB2, TMX4, TNFRSF12A, TNFRSF6B, TNFSF10, TNFSF9, TNK1, TOE1, TOM1, TOMM40L, TOMM6,
TONSL, TOP1MT, TOP2A, TOP6BL, TOPBP1, TOR1A, TOR1B, TOR2A, TP53, TP53AIP1, TP53TG1, TPCN1, TPD52L1, TPGS1, TPI1P3, TPM2, TPMT, TPP1, TPR, TPRG1L, TPT1, TRADD, TRAIP, TRAPPC1, TRAPPC11,
TRAPPC13, TRAPPC2B, TRAPPC2L, TRAPPC5, TRAPPC9, TRIM16, TRIM16L, TRIM21, TRIM22, TRIM23, TRIM46, TRIM47, TRIM5, TRIM65, TRIM68, TRIM7, TRIML2, TRIP10, TRMT112, TRMT13, TRMT1L, TRMT2B, TRMT44, TRNAU1AP, TRNP1,
TROAP, TRPC1, TRPM4, TRPT1, TRPV3, TRUB2, TSC2, TSEN54, TSFM, TSGA10, TSLIG1, TSPAN31, TSPAN6, TSPYL2, TSR1, TST, TSTD1, TTC13, TTC14, TTC16, TTC19, TTC22, TTC27, TTC31, TTC38,
TTC5, TTF1, TTK, TUBA1A, TUBA1B, TUBB2A, TUBB4B, TUBE1, TUBG2, TUFM, TULP3, TUSC1, TUSC2, TVP23B, TVP23C, TVP23C-CDRT4, TWF1, TWIST1, TWNK, TXNDC12, TXNDC15, TXNDC16, TXNIP, TXNL1, TXNL4B,
TXNRD1, TXNRD3, TYK2, TYMS, TYMSOS, TYRO3P, TYW1, TYW1B, U2AF1L4, UBA52, UBALD2, UBB, UBC, UBE2A, UBE2C, UBE2D4, UBE2L6, UBL4A, UBL5, UBL7, UBQLN4, UBR4, UBR7, UBTF, UBXN2B,
UBXN8, UCK1, UEVLD, UFC1, UFL1, UGGT2, UGT1A3, UHRF1, ULK1, ULK2, ULK4, UNC119, UNC13B, UNC50, UNG, UNK, UPF3A, UPF3B, UQCR10, UQCRH, URGCP, UROD, USB1, USF1, USF2,
USP1, USP20, USP27X, USP28, USP30, USP35, USP40, USP49, USP5, UTP14A, UTP14C, UTP15, UTP4, UTRN, UXT, VAMP1, VAMP2, VAMP4, VAT1, VCF2, VEGFB, VILL, VIM, VIPAS39, VMA12,
VPS11, VPS18, VPS25, VPS26B, VPS28, VPS33A, VPS45, VSIR, VWA1, VWA5A, WARS1, WASH2P, WASHC2A, WASHC2C, WASHC3, WASHC5, WBP2, WDCP, WDPCP, WDR12, WDR18, WDR19, WDR25, WDR3, WDR35,
WDR45, WDR54, WDR70, WDR76, WDR77, WDR83, WDR83OS, WDR90, WDSUB1, WDTC1, WFDC3, WRAP53, WRAP73, WTIP, WWOX, XAB2, XAF1, XKR8, XKR9, XPO5, XRCC4, YAE1, YARS1, YIF1B, YIPF1,
YIPF2, YJU2, YJU2B, YPEL3, YRDC, YY2, ZBED5, ZBED8, ZBTB11, ZBTB18, ZBTB26, ZBTB3, ZBTB37, ZBTB4, ZBTB47, ZBTB48, ZBTB49, ZC3H10, ZC3HAV1L, ZC3HC1, ZCCHC3, ZDBF2, ZDHHC1, ZDHHC12, ZDHHC21,
ZDHHC24, ZEB1, ZEB1-AS1, ZFAND2B, ZFAND4, ZFAT, ZFP28, ZFP3, ZFP36, ZFP36L2, ZFP41, ZFP82, ZFP90, ZFYVE26, ZGRF1, ZIK1, ZKSCAN4, ZMAT5, ZMYM3, ZMYM5, ZMYM6, ZMYND12, ZNF10, ZNF100, ZNF101,
ZNF132, ZNF136, ZNF14, ZNF140, ZNF154, ZNF155, ZNF16, ZNF17, ZNF175, ZNF18, ZNF181, ZNF182, ZNF184, ZNF189, ZNF20, ZNF205, ZNF211, ZNF213, ZNF217, ZNF22-AS1, ZNF221, ZNF222, ZNF223, ZNF224, ZNF225,
ZNF227, ZNF229, ZNF23, ZNF230, ZNF234, ZNF235, ZNF248, ZNF25, ZNF252P, ZNF252P-AS1, ZNF253, ZNF260, ZNF264, ZNF266, ZNF268, ZNF271P, ZNF274, ZNF28, ZNF283, ZNF284, ZNF286A, ZNF286B, ZNF30, ZNF300, ZNF300P1,
ZNF319, ZNF32, ZNF321P, ZNF324, ZNF324B, ZNF329, ZNF331, ZNF343, ZNF350, ZNF354C, ZNF37A, ZNF37BP, ZNF391, ZNF397, ZNF398, ZNF407, ZNF408, ZNF41, ZNF416, ZNF418, ZNF419, ZNF420, ZNF425, ZNF426, ZNF428,
ZNF429, ZNF431, ZNF432, ZNF433, ZNF440, ZNF45, ZNF461, ZNF468, ZNF470, ZNF471, ZNF48, ZNF480, ZNF486, ZNF487, ZNF492, ZNF493, ZNF496, ZNF502, ZNF510, ZNF514, ZNF517, ZNF519, ZNF524, ZNF525, ZNF527,
ZNF528, ZNF542P, ZNF543, ZNF546, ZNF547, ZNF550, ZNF554, ZNF555, ZNF557, ZNF559, ZNF559-ZNF177, ZNF563, ZNF566, ZNF567, ZNF568, ZNF569, ZNF570, ZNF573, ZNF576, ZNF579, ZNF582, ZNF583, ZNF584, ZNF585A, ZNF585B,
ZNF593, ZNF594, ZNF596, ZNF599, ZNF600, ZNF606, ZNF607, ZNF611, ZNF613, ZNF614, ZNF615, ZNF619, ZNF621, ZNF624, ZNF625, ZNF625-ZNF20, ZNF629, ZNF653, ZNF658, ZNF665, ZNF671, ZNF672, ZNF674, ZNF681, ZNF682,
ZNF684, ZNF689, ZNF691, ZNF696, ZNF699, ZNF70, ZNF701, ZNF709, ZNF714, ZNF717, ZNF737, ZNF738, ZNF740, ZNF747, ZNF750, ZNF75A, ZNF76, ZNF764, ZNF765, ZNF768, ZNF77, ZNF771, ZNF778, ZNF780B, ZNF783,
ZNF785, ZNF792, ZNF793, ZNF799, ZNF808, ZNF823, ZNF829, ZNF830, ZNF836, ZNF837, ZNF839, ZNF846, ZNF85, ZNF850, ZNF862, ZNF875, ZNF876P, ZNF880, ZNF90, ZNG1A, ZNG1B, ZNG1C, ZNG1E, ZNHIT1, ZNRD2,
ZP3, ZSCAN22, ZSCAN23, ZSCAN26, ZSCAN29, ZSCAN30, ZSCAN9, ZSWIM1, ZSWIM3, ZSWIM4, ZSWIM7, ZWINT, ZXDA, ZZEF1
